Organism: Mus musculus
Source: MSigDB 2026.2.Mm, Mammalian Phenotype Ontology

Members (17):
Chd7, Hapln1, Foxc2, Tcof1, Gas1, Gdf6, Fgfr1, Hoxa1, Dlx2, Msx1, Kl, Scube3, Tshz1, Dlx1, Gbx2, Tbx1, Nkx3-2

Gene list: MP_SMALL_MIDDLE_EAR_OSSICLES
reduced size of the three bones of the middle ear
Exact source: MP:0030123
